microRNA set: EIF3E
Species: Homo sapiens
Database: miEAA, miRTarBase mature

microRNAs (6):
- hsa-miR-155-5p
- hsa-miR-16-5p
- hsa-miR-218-5p
- hsa-miR-29a-3p
- hsa-miR-335-3p
- hsa-miR-452-3p
